RQC-trigger complex
Mus musculus, Gene Ontology annotations

A ribosome disassembly complex which dissociates stalled ribsome subunits as part of the ribosome quality control pathway. RQT complex is composed of a RNA helicase-family protein yeast Rqt2 (human ASCC3), a ubiquitin-binding protein yeast Rqt3, (human ASCC2), and Rqt4 (human TRIP4). The human complex has an additional component protein ASCC1 and can act as a transcriptional coactivator by interacting with transcription factors such as NF-kappa B.

Identifier: GO:0180022
Synonyms: activating signal cointegrator 1 complex; ASC-1 complex; RQT complex
Parent terms: is a protein-containing complex
Aspect: cellular component
Evidence codes: IBA biological aspect of ancestor; IEA electronic annotation; ISO sequence orthology

Genes annotated directly (3):
- Ascc2 (activating signal cointegrator 1 complex subunit 2): part of, IEA; ISO
- Ascc3 (activating signal cointegrator 1 complex subunit 3): part of, IEA; ISO
- Trip4 (thyroid hormone receptor interactor 4): part of, IEA; IBA; ISO
